Gene set: PMC7584866-12041 2020 1233 MOESM2 ESM.xlsx-116 Blood Up eQTL-SYMBOL
Species: Homo sapiens
Database: Enrichr library Rummagene signatures
Study: PMC7584866
Set type: gene sets mined from supplementary tables of open-access papers
Resource: https://rummagene.com/

Labelled up (65):
- AK2 (adenylate kinase 2)
- ANG (angiogenin)
- ANKLE1 (ankyrin repeat and LEM domain containing 1)
- ANXA2 (annexin A2)
- ANXA2P2 (annexin A2 pseudogene 2)
- ANXA5 (annexin A5)
- ASGR2 (asialoglycoprotein receptor 2)
- BIRC5 (baculoviral IAP repeat containing 5)
- C2 (complement C2)
- CAPNS1 (calpain small subunit 1)
- CCR2 (C-C motif chemokine receptor 2)
- CENPU (centromere protein U)
- CENPW (centromere protein W)
- CKS2 (CDC28 protein kinase regulatory subunit 2)
- CTSL (cathepsin L)
- CTSV (cathepsin V)
- CYFIP1 (cytoplasmic FMR1 interacting protein 1)
- ENO1 (enolase 1)
- ERAL1 (Era like 12S mitochondrial rRNA chaperone 1)
- F5 (coagulation factor V)
- FCRL3 (Fc receptor like 3)
- FCRL5 (Fc receptor like 5)
- FLVCR2 (FLVCR choline and putative heme transporter 2)
- FUCA2 (alpha-L-fucosidase 2)
- GAS2L3 (growth arrest specific 2 like 3)
- GRB10 (growth factor receptor bound protein 10)
- GTSE1 (G2 and S-phase expressed 1)
- HDLBP (high density lipoprotein binding protein)
- HP (haptoglobin)
- HPR (haptoglobin-related protein)
- KNL1 (kinetochore scaffold 1)
- KPTN (kaptin, actin binding protein)
- MARCO (macrophage receptor with collagenous structure)
- MCM2 (minichromosome maintenance complex component 2)
- MS4A4A (membrane spanning 4-domains A4A)
- MS4A4E (membrane spanning 4-domains A4E)
- MT1X (metallothionein 1X)
- MT2A (metallothionein 2A)
- MTHFD2 (methylenetetrahydrofolate dehydrogenase (NADP+ dependent) 2, methenyltetrahydrofolate cyclohydrolase)
- MYOF (myoferlin)
- NAGA (alpha-N-acetylgalactosaminidase)
- NRG1 (neuregulin 1)
- OAS1 (2'-5'-oligoadenylate synthetase 1)
- PAQR4 (progestin and adipoQ receptor family member 4)
- PKMYT1 (protein kinase, membrane associated tyrosine/threonine 1)
- PSEN2 (presenilin 2)
- RAB20 (RAB20, member RAS oncogene family)
- RASGEF1B (RasGEF domain family member 1B)
- RNASE2 (ribonuclease A family member 2)
- RNASE3 (ribonuclease A family member 3)
- SCIMP (SLP adaptor and CSK interacting membrane protein)
- SLC16A1 (solute carrier family 16 member 1)
- SLC1A5 (solute carrier family 1 member 5)
- SLC22A16 (solute carrier family 22 member 16)
- SLC38A7 (solute carrier family 38 member 7)
- SLC39A11 (solute carrier family 39 member 11)
- SLFN11 (schlafen family member 11)
- SLFN13 (schlafen family member 13)
- SLITRK4 (SLIT and NTRK like family member 4)
- TBC1D2 (TBC1 domain family member 2)
- TCN2 (transcobalamin 2)
- TMTC1 (transmembrane O-mannosyltransferase targeting cadherins 1)
- TMTC2 (transmembrane O-mannosyltransferase targeting cadherins 2)
- UAP1L1 (UDP-N-acetylglucosamine pyrophosphorylase 1 like 1)
- VSIG4 (V-set and immunoglobulin domain containing 4)
